Organism: Caenorhabditis elegans
Source: Alliance of Genome Resources disease annotations
Evidence codes: IEA electronic annotation

Associated genes (1):
- R02F2.1 (Cyclin-like domain-containing protein): implicated via orthology, IEA based on CCNG1 (Hsa)

Disease: localized osteosarcoma
An osteosarcoma that is confined to a specific site without evidence of spread to other anatomic sites.
Identifier: DOID:3356
Synonyms: localised osteogenic sarcoma; localised osteosarcoma; localized osteogenic sarcoma
Parent terms: is a osteosarcoma
